# intestinal ulcer

Organism: Mus musculus (genes given as human orthologs)
Source: Harmonizome dataset MPO Gene-Phenotype Associations
Set type: phenotype
Association: gene-phenotype associations from phenotyping studies of knockout mice
Measurement: association by various assays depending on phenotype

lesions in the mucous lining of the intestine (Mammalian Phenotype Ontology, MP_0000512)

Genes (20):
- B3GNT6 (UDP-GlcNAc:betaGal beta-1,3-N-acetylglucosaminyltransferase 6)
- CFTR (CF transmembrane conductance regulator)
- CGN (cingulin)
- FADS2 (fatty acid desaturase 2)
- FPR2 (formyl peptide receptor 2)
- GNAI2 (G protein subunit alpha i2)
- IL2 (interleukin 2)
- LTBP4 (latent transforming growth factor beta binding protein 4)
- MMP7 (matrix metallopeptidase 7)
- MUC2 (mucin 2, oligomeric mucus/gel-forming)
- NFIL3 (nuclear factor, interleukin 3 regulated)
- NLRP6 (NLR family pyrin domain containing 6)
- PGLYRP1 (peptidoglycan recognition protein 1)
- PGLYRP2 (peptidoglycan recognition protein 2)
- PGLYRP3 (peptidoglycan recognition protein 3)
- PGLYRP4 (peptidoglycan recognition protein 4)
- PLG (plasminogen)
- RC3H1 (ring finger and CCCH-type domains 1)
- TP53 (tumor protein p53)
- VDR (vitamin D receptor)

Link: http://www.informatics.jax.org/searches/Phat.cgi?id=MP:0000512
